# ascospore wall biogenesis

Organism: Schizosaccharomyces pombe
Source: Gene Ontology annotations
Aspect: biological process
Evidence codes: IBA biological aspect of ancestor; IMP mutant phenotype

A cellular process that results in the biosynthesis of constituent macromolecules, assembly, and arrangement of constituent parts of an ascospore wall.

Genes annotated directly (5):
- mok13 (cell wall alpha-1,3-glucan synthase Mok13): involved in, IMP PMID:16420355; IBA
- meu10 (GPI-anchored protein Meu10): involved in, IMP PMID:11895484
- mok12 (spore wall alpha-1,3-glucan synthase Mok12): involved in, IMP PMID:16420355; IBA
- mok14 (spore wall alpha-1,4-glucan synthase, meiotic Mok14): involved in, IMP PMID:16420355; IBA
- aah3 (GPI-anchored glycosyl hydrolase family 13 protein): involved in, IMP PMID:16751704

Further genes annotated to more specific terms (7):
gas4, bgs2, rgf2, cda1, isp3, chs1, mde10

Identifier: GO:0070591
Parent terms: is a fungal-type cell wall biogenesis; is a spore wall biogenesis; is a meiotic cell cycle process; part of ascospore formation
Child terms with annotated genes: ascospore wall assembly (5); ascospore wall beta-glucan metabolic process (2)
